Disease: familial hypertrophic cardiomyopathy
Species: Xenopus tropicalis
Database: Alliance of Genome Resources disease annotations
Description: A hypertrophic cardiomyopathy that is characterized by thickening of the heart muscle and has material basis in autosomal dominant inheritance of one or more gene mutations.
Identifier: DOID:0080326
Synonyms: familial asymmetric septal hypertrophy; familial hypertrophic cardiomyopathies; familial ventricular hypertrophy; hereditary ventricular hypertrophies; hereditary ventricular hypertrophy; obstructive asymmetric septal hypertrophy
Parent terms: is a hypertrophic cardiomyopathy; is a genetic disease
Child terms with annotated genes: hypertrophic cardiomyopathy 27 (1); hypertrophic cardiomyopathy 1 (3); hypertrophic cardiomyopathy 2 (1); hypertrophic cardiomyopathy 3 (1); hypertrophic cardiomyopathy 4 (1); hypertrophic cardiomyopathy 6 (1); hypertrophic cardiomyopathy 7 (1); hypertrophic cardiomyopathy 8 (1); hypertrophic cardiomyopathy 9 (1); hypertrophic cardiomyopathy 10 (4); hypertrophic cardiomyopathy 11 (3); hypertrophic cardiomyopathy 12 (1); hypertrophic cardiomyopathy 13 (1); hypertrophic cardiomyopathy 14 (1); hypertrophic cardiomyopathy 15 (1); hypertrophic cardiomyopathy 16 (1); hypertrophic cardiomyopathy 17 (1); hypertrophic cardiomyopathy 18 (1); hypertrophic cardiomyopathy 20 (1); hypertrophic cardiomyopathy 26 (1); hypertrophic cardiomyopathy 25 (1); autosomal dominant nonsyndromic deafness 22 (1)
Evidence codes: IEA electronic annotation

Associated genes (27):
- LOC100495802 (myosin-4-like): implicated via orthology, IEA based on Mhc (Dme)
- LOC100495212 (myosin-4-like): implicated via orthology, IEA based on Mhc (Dme)
- tpm1 (tropomyosin 1): implicated via orthology, IEA based on TPM1 (Hsa)
- LOC100495968 (myosin-4): implicated via orthology, IEA based on Mhc (Dme)
- myh3 (myosin, heavy chain 3, skeletal muscle, embryonic): implicated via orthology, IEA based on Mhc (Dme)
- tnnt2 (troponin T2, cardiac type): implicated via orthology, IEA based on TNNT2 (Hsa)
- myh2 (myosin, heavy chain 2, skeletal muscle, adult): implicated via orthology, IEA based on Mhc (Dme)
- calm1 (calmodulin 1 (phosphorylase kinase, delta)): implicated via orthology, IEA based on CALM3 (Hsa)
- myh4l (myosin heavy chain 4 like): implicated via orthology, IEA based on Mhc (Dme)
- myh15 (myosin heavy chain 15): implicated via orthology, IEA based on Mhc (Dme)
- trim63 (tripartite motif containing 63): implicated via orthology, IEA based on TRIM63 (Hsa)
- calm2 (calmodulin 2 (phosphorylase kinase, delta)): implicated via orthology, IEA based on CALM3 (Hsa)
- myl9 (myosin light chain 9): implicated via orthology, IEA based on MYL9 (Hsa)
- myh4 (myosin, heavy chain 4, skeletal muscle): implicated via orthology, IEA based on Mhc (Dme)
- LOC100493121 (myosin-4): implicated via orthology, IEA based on Mhc (Dme)
- LOC100495065 (myosin-3): implicated via orthology, IEA based on Mhc (Dme)
- myh8 (myosin, heavy chain 8, skeletal muscle, perinatal): implicated via orthology, IEA based on Mhc (Dme)
- corin (corin, serine peptidase): implicated via orthology, IEA based on CORIN (Hsa)
- fhod3 (formin-like 3): implicated via orthology, IEA based on FHOD3 (Hsa)
- klhl24 (kelch like family member 24): implicated via orthology, IEA based on KLHL24 (Hsa)
- mybpc3 (myosin binding protein C3): implicated via orthology, IEA based on MYBPC3 (Hsa)
- LOC101730386 (myosin-4-like): implicated via orthology, IEA based on Mhc (Dme)
- LOC100485637 (myosin-7): implicated via orthology, IEA based on Mhc (Dme)
- myh7b (myosin, heavy chain 7B, cardiac muscle, beta): implicated via orthology, IEA based on Mhc (Dme)
- myh13 (myosin, heavy chain 13, skeletal muscle): implicated via orthology, IEA based on Mhc (Dme)
- myl2 (myosin light chain 2): implicated via orthology, IEA based on MYL2 (Hsa)
- myh7l (myosin, heavy chain 7, cardiac muscle, beta): implicated via orthology, IEA based on Mhc (Dme)

Further genes annotated to more specific terms (23):
- tnni3 (troponin I3, cardiac type)
- tnnc1 (troponin C1, slow skeletal and cardiac type)
- alpk3 (alpha kinase 3)
- actg1 (actin gamma 1)
- actb (actin, beta)
- ttn (titin)
- cav3 (caveolin 3, gene 1)
- myoz2 (myozenin 2)
- myl3 (myosin light chain 3)
- myl10 (myosin light chain 10)
- myl7 (myosin light chain 7)
- flnc (filamin C)
- actc1 (actin, alpha, cardiac muscle 1)
- csrp3 (cysteine and glycine rich protein 3)
- myo6 (myosin VI)
- cav3.2 (caveolin 3, gene 2)
- nexn (nexilin F-actin binding protein)
- pln (phospholamban)
- jph2 (junctophilin 2)
- prkag2 (protein kinase, AMP-activated, gamma 2 non-catalytic subunit)
- myl11 (myosin light chain 11)
- vcl (vinculin)
- tcap (titin-cap)
